Organism: Caenorhabditis elegans
Source: Alliance of Genome Resources curated wild-type expression

Genes expressed here (4):
- egl-18 (Putative transcription factor egl-18): (Nematoda Life Stage, in situ reporter) PMID:11532911
- hlh-2 (Helix-loop-helix protein hlh-2): (Nematoda Life Stage, immunohistochemistry) PMID:9187144
- ten-1 (EGF-like domain-containing protein;Teneurin-1;Tox-GHH domain-containing protein): (Nematoda Life Stage, in situ reporter) PMID:15936327
- elt-6 (Transcription factor elt-6): (Nematoda Life Stage, in situ reporter) PMID:11532911

Structure: ABprpppp
embryonic cell
Identifier: WBbt:0006179
Parent terms: is a embryonic cell
